Organism: Homo sapiens
Source: Enrichr library lncHUB lncRNA Co-Expression
Set type: genes whose expression correlates most with the named gene across public RNA-seq samples
Resource: https://amp.pharm.mssm.edu/lnchub/

Genes (100):
- ADCY1 (adenylate cyclase 1)
- AGR2 (anterior gradient 2, protein disulphide isomerase family member)
- ALG1L1P (ALG1 like 1, pseudogene)
- AP2S1 (adaptor related protein complex 2 subunit sigma 1)
- ARPC5L (actin related protein 2/3 complex subunit 5 like)
- ATRIP (ATR interacting protein)
- AURKAIP1 (aurora kinase A interacting protein 1)
- BRMS1 (BRMS1 transcriptional repressor and anoikis regulator)
- C11orf91 (chromosome 11 open reading frame 91)
- CAPNS2 (calpain small subunit 2)
- CATSPER3 (cation channel sperm associated 3)
- CENPP (centromere protein P)
- CFAP251 (cilia and flagella associated protein 251)
- CHMP4A (charged multivesicular body protein 4A)
- CHRNE (cholinergic receptor nicotinic epsilon subunit)
- CIMIP2A (ciliary microtubule inner protein 2A)
- CLEC3A (C-type lectin domain family 3 member A)
- CLTB (clathrin light chain B)
- COMTD1 (catechol-O-methyltransferase domain containing 1)
- CXorf49 (chromosome X open reading frame 49)
- CXorf49B (chromosome X open reading frame 49B)
- DEFB103A (defensin beta 103A)
- DEFB103B (defensin beta 103B)
- DNLZ (DNL-type zinc finger)
- DUS2 (dihydrouridine synthase 2)
- DUXB (double homeobox B)
- ENDOG (endonuclease G)
- EXOC2 (exocyst complex component 2)
- EXOSC4 (exosome component 4)
- FABP4 (fatty acid binding protein 4)
- FABP5 (fatty acid binding protein 5)
- FAM25C (family with sequence similarity 25 member C)
- FAM25G (family with sequence similarity 25 member G)
- FKBPL (FKBP prolyl isomerase like)
- GFRA1 (GDNF family receptor alpha 1)
- GJB3 (gap junction protein beta 3)
- GJB5 (gap junction protein beta 5)
- GNA15 (G protein subunit alpha 15)
- HRAS (HRas proto-oncogene, GTPase)
- IFI27L2 (interferon alpha inducible protein 27 like 2)
- INKA1 (inka box actin regulator 1)
- IPPK (inositol-pentakisphosphate 2-kinase)
- JOSD2 (Josephin domain containing 2)
- KCNK7 (potassium two pore domain channel subfamily K member 7)
- KLC3 (kinesin light chain 3)
- KLK8 (kallikrein related peptidase 8)
- KRT14 (keratin 14)
- KRT16 (keratin 16)
- KRTDAP (keratinocyte differentiation associated protein)
- LCE3D (late cornified envelope 3D)
- LGALS7 (galectin 7)
- LGALS7B (galectin 7B)
- LY6D (lymphocyte antigen 6 family member D)
- MRPL27 (mitochondrial ribosomal protein L27)
- MRPL52 (mitochondrial ribosomal protein L52)
- NDST4 (N-deacetylase and N-sulfotransferase 4)
- NOSIP (nitric oxide synthase interacting protein)
- NPY1R (neuropeptide Y receptor Y1)
- NTMT1 (N-terminal Xaa-Pro-Lys N-methyltransferase 1)
- OR4L1 (olfactory receptor family 4 subfamily L member 1)
- OR6P1 (olfactory receptor family 6 subfamily P member 1)
- PEX5L (peroxisomal biogenesis factor 5 like)
- PLD4 (phospholipase D family member 4)
- PMFBP1 (polyamine modulated factor 1 binding protein 1)
- POTED (POTE ankyrin domain family member D)
- PSMC1 (proteasome 26S subunit, ATPase 1)
- PTRH1 (peptidyl-tRNA hydrolase 1 homolog)
- PTTG2 (pituitary tumor-transforming 2)
- PUSL1 (pseudouridine synthase like 1)
- PXDNL (peroxidasin like)
- PYCARD (PYD and CARD domain containing)
- RABGGTA (Rab geranylgeranyltransferase subunit alpha)
- RAD9A (RAD9 checkpoint clamp component A)
- RHOD (ras homolog family member D)
- RIN1 (Ras and Rab interactor 1)
- RNF133 (ring finger protein 133)
- S100A2 (S100 calcium binding protein A2)
- S100A7P3 (S100 calcium binding protein A7 pseudogene 3)
- SAC3D1 (SAC3 domain containing 1)
- SACK1G (scaffolding CK1 anchoring protein G)
- SFN (stratifin)
- SH2D5 (SH2 domain containing 5)
- SLC30A8 (solute carrier family 30 member 8)
- SLX9 (SLX9 ribosome biogenesis factor)
- SMCO2 (single-pass membrane protein with coiled-coil domains 2)
- SPRR1B (small proline rich protein 1B)
- SPRR2E (small proline rich protein 2E)
- SULT2B1 (sulfotransferase family 2B member 1)
- SURF2 (surfeit 2)
- TEDC1 (tubulin epsilon and delta complex 1)
- TMEM40 (transmembrane protein 40)
- TMEM54 (transmembrane protein 54)
- TOMM20L (translocase of outer mitochondrial membrane 20 like)
- TP53AIP1 (tumor protein p53 regulated apoptosis inducing protein 1)
- TPRG1 (tumor protein p63 regulated 1)
- TSPAN13 (tetraspanin 13)
- TUBA4A (tubulin alpha 4a)
- VRK2 (VRK serine/threonine kinase 2)
- VSTM2A (V-set and transmembrane domain containing 2A)
- ZNF593 (zinc finger protein 593)

Gene list: LINC02854
